Organism: Mus musculus
Source: miEAA, GO Annotations indirect mature

microRNAs (1):
- mmu-miR-124-3p

microRNA set: lateral element assembly (GO:0051878)
